Organism: Saccharomyces cerevisiae S288C
Source: Gene Ontology annotations
Aspect: molecular function
Evidence codes: IBA biological aspect of ancestor; IDA direct assay; IEA electronic annotation; IMP mutant phenotype

Genes annotated directly (1):
- ABP140: enables, IDA PMID:21518804; IMP PMID:21518804; IDA PMID:21518805; IDA PMID:28003514; 2 more

GO term: tRNA (cytidine-N3)-methyltransferase activity
Catalysis of the reaction: a cytidine in tRNA + S-adenosyl-L-methionine = an N3-methylcytidine in tRNA + H+ + S-adenosyl-L-homocysteine.
Identifier: GO:0052735
Synonyms: S-adenosyl-L-methionine:tRNA (cytosine-3-)-methyltransferase activity; S-adenosyl-L-methionine:tRNA cytosine-3-methyltransferase activity; transfer ribonucleate cytosine 3-methyltransferase activity; tRNA (cytidine-3-)-methyltransferase activity; tRNA (cytosine 3)-methyltransferase activity; tRNA (cytosine-3-)-methyltransferase activity
Parent terms: is a tRNA (cytidine) methyltransferase activity
